microRNA set: ANAPC5
Species: Homo sapiens
Database: miEAA, miRTarBase mature

microRNAs (6):
hsa-miR-93-5p, hsa-miR-26b-3p, hsa-miR-124-3p, hsa-miR-34a-5p, hsa-miR-1227-3p, hsa-miR-30a-5p
